Organism: Danio rerio
Source: FishEnrichr library GO Biological Process 2018
Set type: genes annotated to a Gene Ontology biological process

Genes (51):
- rnf213b (ring finger protein 213b)
- zranb1b (zinc finger, RAN-binding domain containing 1b)
- rnf144b (ring finger protein 144B)
- trim3b (tripartite motif containing 3b)
- zranb1a (zinc finger, RAN-binding domain containing 1a)
- kbtbd4 (kelch repeat and BTB domain containing 4)
- psmb3 (proteasome 20S subunit beta 3)
- psma3 (proteasome 20S subunit alpha 3)
- psma1 (proteasome 20S subunit alpha 1)
- crbn (cereblon)
- psmb1 (proteasome 20S subunit beta 1)
- smurf1 (SMAD specific E3 ubiquitin protein ligase 1)
- rnf144ab (ring finger protein 144ab)
- ube2g1a (ubiquitin-conjugating enzyme E2G 1a (UBC7 homolog, yeast))
- psmb5 (proteasome 20S subunit beta 5)
- plaa (phospholipase A2-activating protein)
- LOC558876 (E3 ubiquitin-protein ligase RNF14-like)
- psma4 (proteasome 20S subunit alpha 4)
- ankib1a (ankyrin repeat and IBR domain containing 1a)
- znrf3 (zinc and ring finger 3)
- kbtbd8 (kelch repeat and BTB domain containing 8)
- psmd14 (proteasome 26S subunit, non-ATPase 14)
- prkn (parkin RBR E3 ubiquitin protein ligase)
- si:dkey-37f18
- kctd17 (potassium channel tetramerization domain containing 17)
- ankib1b (ankyrin repeat and IBR domain containing 1b)
- anapc11 (APC11 anaphase promoting complex subunit 11 homolog (yeast))
- smurf2 (SMAD specific E3 ubiquitin protein ligase 2)
- klhl38b (kelch like family member 38b)
- psma2a (proteasome 20S subunit alpha 2a)
- kbtbd2 (kelch repeat and BTB domain containing 2)
- si:ch1073-228j22
- ube2g1b (ubiquitin-conjugating enzyme E2G 1b (UBC7 homolog, yeast))
- trim3a (tripartite motif containing 3a)
- kbtbd3 (kelch repeat and BTB domain containing 3)
- rnf14 (ring finger protein 14)
- rnf213a (ring finger protein 213a)
- psmb4 (proteasome 20S subunit beta 4)
- spop (speckle type BTB/POZ protein)
- psmb2 (proteasome 20S subunit beta 2)
- rnf168 (ring finger protein 168)
- arel1 (apoptosis resistant E3 ubiquitin protein ligase 1)
- psmb6 (proteasome 20S subunit beta 6)
- psma8 (proteasome 20S subunit alpha 8)
- ube2l3b (ubiquitin-conjugating enzyme E2L 3b)
- fbxo45 (F-box protein 45)
- rad23b (RAD23 homolog B, nucleotide excision repair protein)
- rnf144aa (ring finger protein 144aa)
- znrf1 (zinc and ring finger 1)
- ube2l3a (ubiquitin-conjugating enzyme E2L 3a)
- psmb7 (proteasome 20S subunit beta 7)

Gene set: ubiquitin-dependent protein catabolic process (GO:0006511)
